CBX2 (chromobox 2)
Homo sapiens, ChEA3 tissue library, retina

Content: genes co-expressed with the factor in samples of this tissue

Co-expressed genes (300):
CENPV, CACNG4, JPT1, HIC2, GOLGA2P7, IGF2BP1, LPAR2, ADAM11, LIMD2, NECAB2, TUBB, CPXM1, FBN3, ISLR2, TLE6, TMSB15A, CCDC188, PLPPR3, DNMT3B, HMGB3, SBK1, NKAIN1, BTBD17, MPP3, RPL4,
KDM1A, PAGR1, PRRT2, CIMIP1, POU2F2, LIG3, ZBTB12, SHD, LYSMD4, SLC7A3, TMEM97, GRIN2D, JMJD7-PLA2G4B, PLCG1, RAX, ILF3, MAGED4B, FOXN4, PBX2, ZNF232, TEKT1, GAP43, SEMA6C, HCRT, ARHGAP33,
MKS1, MLN, GINS2, UNG, TMEM121B, NASP, TUBA1A, RFC4, E2F1, SRSF1, MEX3A, ODF2, MAGED4, MPPED1, FNDC5, SUMO2, TMSB15B, TP53I11, USP43, RP11-385J1.3, LIG1, LUC7L, STMN2, HNRNPA1, GOLGA2P10,
MUM1, MCM6, CDK5RAP3, SMARCD1, MACROH2A2, PABPN1, NHLH1, RRP7BP, SRSF2, CLK2, MTMR4, SMARCE1, LRRC55, HCN3, UBTF, DNAI2, CRABP1, GPR173, RP11-673C5.1, VANGL2, B4GALNT4, NUP85, CCER2, NOVA2, ZFTA,
YPEL1, PREX1, CDH20, THOC1, ZIC2, SHF, AGPAT4, NCAN, STX16-NPEPL1, EZH2, MARCKSL1, CD24, RPL6, NINL, AMER1, STMN1, CLEC4G, KIF22, RCOR2, LMNB1, MAZ, RALGDS, KCNQ2, SRSF7, ACAT2,
TUBB2B, ADAMTS18, DPYSL5, ATXN7L2, TP53BP1, KLF13, ZNF532, RPAIN, PI4KAP2, ATAT1, FXYD6, DDX39B, NUP62CL, COL9A1, SCUBE3, ZSCAN9, TRO, ILF2, ONECUT2, CBLN2, ELAVL3, DDX11, GDPD3, DLL3, PBX4,
ZKSCAN2, EFNA3, SIT1, RNF10P1, PILRB, NUDT11, GPC2, RBFA, ARK2C, HNRNPA0, IGLV7-46, C14orf132, KCNE5, NALF2, RFPL4B, CSPG4P10, MBTD1, HDAC2, NPR2, CXCR4, ACBD6, CENPT, DCX, SAFB, RP11-152F13.13,
CDK3, CPAP, KLHL14, CLEC18B, GDAP1L1, LSM14B, BRME1, CNTROB, DCC, ZNF266, EFNB3, VARS2, TBC1D16, SVBP, ATOH7, FANCG, LDLRAD3, TEX14BP, POU4F3, BCL7A, GPR161, CCNL2, DGCR8, TRIM45, NFRKB,
CNIH2, SNRNP70, SEZ6L, CELSR3, NONO, RMI2, WDR48, NDUFA5P8, STAG3L5P, STMN4, ZNF286A, CRMP1, POLG2, ARGLU1, NAP1L4, RBMX, HMGCR, RBM4B, NAGK, MACROH2A1, CDCA7, ZNF423, TUBB3, NCBP3, CNOT10,
EBF3, PLCXD1, PNN, ZNF738, STRADA, PARP6, NXF4, CHD4, KIF15, MLLT11, FGFBP3, P2RX3, SETDB1, H2BW2, MSL1, NAA40, RBM17, DCAF7, SYNGAP1, IPO9, ALPK3, CCNA1, RIMS3, GLI1, CTPS2,
KIAA0753, RBM8A, DACH2, H1-0, CBX1, PDE7A, MAT2A, ATP6V1B1, CTB-167G5.7, HAUS1, FNBP1L, GREB1, TMEM169, ASXL3, EFS, TMEM132E, HMGN2P15, ACACA, UPF3A, TFAP2D, OLIG2, ZNF692, INSM1, TOPBP1, TEKT2,
NSG1, UBTD2, NARF, HAUS5, STRIP1, SLF1, RP11-420K14.2, ABCD4, ATAD5, GREB1L, METTL3, NHLH2, CUX2, PTMA, ZIC3, ZNF711, SHISA6, MYH10, SLIT1, OLFM1, PCGF3, WASF1, C21orf58, S1PR3, ZNF195
